Organism: Homo sapiens
Source: MSigDB 2026.2.Hs, GO biological process

Members (77):
ACTN3, AKAP6, ARRB2, ATP11A, BMP10, BMP4, CAMK1, CTH, CYP26B1, EDN1, EFEMP2, EFNB2, ENG, GPER1, GSK3B, IGF1, KAT2A, KIT, LAMA1, LAMA2, LAMB1, LAMB2, LAMC1, LMOD3, MAML1,
MAPK11, MAPK12, MAPK14, MDM2, MEF2C, MESP1, MIR1-1, MIR125B1, MIR133A1, MIR133B, MIR140, MIR145, MIR18A, MIR199A1, MIR19A, MIR19B1, MIR204, MIR206, MIR208A, MIR21, MIR22, MIR34A, MIR424, MIR499A, MMP14,
MYF5, MYF6, MYLK3, MYOCD, MYOD1, MYOG, NID1, NOTCH1, NOTCH2, NOTCH4, NRG1, OLFM2, PIAS1, PIEZO1, PRKD1, PROX1, RBM24, RBM4, SHH, SHOX2, SIRT1, SMARCD3, SMYD1, SOD2, TBX1,
TGFB1, WNT3A

Set: GOBP_POSITIVE_REGULATION_OF_MUSCLE_CELL_DIFFERENTIATION
positive regulation of muscle cell differentiation
Exact source: GO:0051149
